Organism: Homo sapiens
Source: miEAA, GO Annotations indirect mature

microRNAs (125):
hsa-miR-519a-3p, hsa-miR-124-3p, hsa-miR-5047, hsa-miR-149-3p, hsa-miR-3150a-3p, hsa-miR-5002-5p, hsa-miR-4779, hsa-miR-4441, hsa-let-7e-5p, hsa-miR-6511a-5p, hsa-let-7f-5p, hsa-miR-98-5p, hsa-miR-7-5p, hsa-miR-6785-5p, hsa-miR-1207-3p, hsa-miR-519d-3p, hsa-miR-6130, hsa-miR-1273h-5p, hsa-miR-3689a-3p, hsa-miR-26b-5p, hsa-let-7d-5p, hsa-miR-2110, hsa-miR-6726-5p, hsa-miR-6883-5p, hsa-miR-6763-5p,
hsa-miR-146a-5p, hsa-miR-4514, hsa-miR-1301-3p, hsa-miR-659-3p, hsa-let-7a-5p, hsa-miR-1343-5p, hsa-miR-4458, hsa-miR-4633-3p, hsa-miR-200c-3p, hsa-let-7b-5p, hsa-miR-765, hsa-miR-4659b-3p, hsa-miR-1910-3p, hsa-miR-4300, hsa-miR-6133, hsa-miR-4678, hsa-miR-940, hsa-miR-192-3p, hsa-let-7b-3p, hsa-miR-4510, hsa-miR-6797-5p, hsa-miR-3175, hsa-miR-5591-5p, hsa-miR-93-5p, hsa-miR-4778-3p,
hsa-miR-6779-5p, hsa-miR-6799-5p, hsa-miR-450a-2-3p, hsa-miR-6500-5p, hsa-let-7i-5p, hsa-miR-6127, hsa-miR-100-3p, hsa-miR-20b-5p, hsa-miR-1827, hsa-miR-6893-5p, hsa-miR-101-3p, hsa-miR-300, hsa-miR-98-3p, hsa-miR-4739, hsa-miR-597-3p, hsa-miR-6760-5p, hsa-miR-6891-5p, hsa-miR-1321, hsa-miR-17-5p, hsa-miR-330-3p, hsa-miR-381-3p, hsa-miR-4695-5p, hsa-miR-519c-3p, hsa-miR-603, hsa-miR-6129,
hsa-miR-4692, hsa-miR-650, hsa-miR-4756-5p, hsa-miR-4500, hsa-miR-4659a-3p, hsa-miR-4660, hsa-miR-6808-5p, hsa-miR-3689b-3p, hsa-miR-1249-5p, hsa-miR-30b-3p, hsa-miR-106b-5p, hsa-miR-4666a-3p, hsa-let-7f-1-3p, hsa-miR-6857-5p, hsa-miR-218-1-3p, hsa-miR-4728-5p, hsa-miR-7106-5p, hsa-miR-4776-3p, hsa-miR-6780a-5p, hsa-miR-106a-5p, hsa-miR-129-5p, hsa-miR-152-5p, hsa-miR-27a-5p, hsa-miR-4270, hsa-miR-218-5p,
hsa-miR-3192-5p, hsa-miR-22-5p, hsa-miR-182-3p, hsa-miR-3944-5p, hsa-miR-4716-3p, hsa-miR-6825-5p, hsa-miR-519b-3p, hsa-miR-6740-5p, hsa-miR-6810-5p, hsa-miR-511-3p, hsa-let-7c-5p, hsa-miR-3612, hsa-miR-202-3p, hsa-miR-6754-5p, hsa-miR-1-3p, hsa-miR-20a-5p, hsa-miR-8485, hsa-let-7g-5p, hsa-miR-6794-5p, hsa-miR-203a-3p, hsa-let-7a-3p, hsa-miR-3689c, hsa-miR-920, hsa-miR-526b-3p, hsa-miR-939-5p

microRNA set: negative regulation of monocyte chemotaxis (GO:0090027)
